# Fibroblast, Lung, Lung Adenocarcinoma

Organism: Homo sapiens
Source: CellMarker 2.0
Tissue: Lung
Condition: Lung Adenocarcinoma

Marker genes (8):
- C1R (complement C1r): review (PMID 33783985)
- COL1A1 (collagen type I alpha 1 chain): experiment (PMID 33144684)
- COL1A2 (collagen type I alpha 2 chain): experiment (PMID 33144684)
- DCN (decorin): review (PMID 33783985)
- FAP (fibroblast activation protein alpha): experiment (PMID 33144684)
- LUM (lumican): experiment (PMID 34663877)
- PDGFRA (platelet derived growth factor receptor alpha): experiment (PMID 34663877)
- THY1 (Thy-1 cell surface antigen): experiment (PMID 33144684)

Cell Ontology: CL:0000057
Papers: Single-cell RNA sequencing reveals heterogeneous tumor and immune cell populations in early-stage lung adenocarcinomas harboring EGFR mutations. Oncogene 2020 (PMID 33144684) | Landscape and dynamics of single tumor and immune cells in early and advanced-stage lung adenocarcinoma. Clinical and translational medicine 2021 (PMID 33783985) | Single-cell RNA sequencing reveals distinct tumor microenvironmental patterns in lung adenocarcinoma. Oncogene 2021 (PMID 34663877)
